regulation of intestinal lipid absorption
Homo sapiens, Gene Ontology annotations

Any process that modulates the frequency, rate or extent of intestinal lipid absorption.

Identifier: GO:1904729
Parent terms: is a regulation of intestinal absorption
Regulates: regulates intestinal lipid absorption
Child terms with annotated genes: regulation of intestinal cholesterol absorption (6); negative regulation of intestinal lipid absorption (2); positive regulation of intestinal lipid absorption (5)
Aspect: biological process
Evidence codes: IEA electronic annotation; ISS sequence or structural similarity

Genes annotated directly (3):
- CLDN2 (claudin 2): involved in, ISS; IEA
- CLDN15 (claudin 15): involved in, ISS; IEA
- ENPP7 (ectonucleotide pyrophosphatase/phosphodiesterase 7): involved in, ISS; IEA

Further genes annotated to more specific terms (6):
- LPCAT3 (lysophosphatidylcholine acyltransferase 3)
- SOAT2 (sterol O-acyltransferase 2)
- PRAP1 (proline rich acidic protein 1)
- CYP8B1 (cytochrome P450 family 8 subfamily B member 1)
- ABCG8 (ATP binding cassette subfamily G member 8)
- ABCG5 (ATP binding cassette subfamily G member 5)
